# regulation of BMP signaling pathway (GO:0030510)

Organism: Danio rerio
Source: FishEnrichr library GO Biological Process GeneRIF Predicted zscore
Set type: genes predicted for the term from their co-expression with genes already linked to it

Genes (105):
sae1, aurka, smarca4a, ajuba, nucleolin, wnt11, plrg1, gdf3, sox3, ttk, her7, sfrp1a, tdgf1, dtl, snw1, foxi1, tp53, brd2a, smad5, hcfc1a, ccne1, snai1a, vgll4l, racgap1, selenoh,
arf1, cnot8, actl6a, gpc4, cyp26a1, tor1, bmp4, ctcf, mapk14a, esco2, arf5, slc16a1b, ezh2, rap1aa, eif4ebp3l, ctnna1, prim1, metap2b, pip5k1aa, sox19a, cdc25b, ephb4b, mych, rac1a, nipblb,
fgfr1a, slc43a1a, elavl1a, cenpw, yap1, gspt1l, cxcr4a, ruvbl2, cdt1, hdac1, lbr, ror2, wee1, cdk2, ddx39ab, pou5f3, ncaph, sp5l, snu13b, cdk9, sox11b, rarab, id1, atp2b1a, sall4,
ccnd1, gsc, foxh1, bmp2b, vangl2, pcdh18b, sox11a, her1, akap12b, smo, ryk, ybx1, tbx16, stm, dhfr, amotl2a, fzd7a, tbxta, uhrf1, dkc1, apela, vox, ddx27, fbl, ssrp1a,
dvl2, wls, etv4, pcna, asb11
